Phenotype: Absent or minimally ossified vertebral bodies
Species: Homo sapiens
Database: Human Phenotype Ontology gene annotations
Identifier: HP:0004599
Parent terms: is a Abnormally ossified vertebrae
Child terms with annotated genes: Absent vertebral body mineralization (1); Unossified vertebral bodies (3); Poorly ossified vertebrae (3)

Genes with this phenotype in their diseases (9):
- SLC26A2 (solute carrier family 26 member 2): achondrogenesis type IB (OMIM:600972)
- DYNC2I1 (dynein 2 intermediate chain 1): Short rib-polydactyly syndrome, Verma-Naumoff type (ORPHA:93271, frequent)
- FLNB (filamin B): Atelosteogenesis type I (ORPHA:1190, frequent)
- BMPER (BMP binding endothelial regulator): Diaphanospondylodysostosis (ORPHA:66637, very frequent)
- IFT80 (intraflagellar transport 80): Short rib-polydactyly syndrome, Verma-Naumoff type (ORPHA:93271, frequent)
- WDR35 (WD repeat domain 35): Short rib-polydactyly syndrome, Verma-Naumoff type (ORPHA:93271, frequent)
- DYNC2H1 (dynein cytoplasmic 2 heavy chain 1): Short rib-polydactyly syndrome, Verma-Naumoff type (ORPHA:93271, frequent)
- LBR (lamin B receptor): Greenberg dysplasia (OMIM:215140)
- DYNC2I2 (dynein 2 intermediate chain 2): Short rib-polydactyly syndrome, Verma-Naumoff type (ORPHA:93271, frequent)

Further genes annotated to more specific terms (5):
- ALPL (alkaline phosphatase, biomineralization associated)
- COL2A1 (collagen type II alpha 1 chain)
- SOX9 (SRY-box transcription factor 9)
- TRIP11 (thyroid hormone receptor interactor 11)
- VPS35L (VPS35 endosomal protein sorting factor like)
